abnormal calcaneum morphology
Mus musculus, Mouse Genome Informatics, Mammalian Phenotype annotations of single-gene genotypes

any structural anomaly of the largest quadrangular bone at the back of the tarsus; it forms the heel or hock and articulates with the talus above it

Identifier: MP:0009728
Synonyms: abnormal calcaneal bone morphology; abnormal calcaneus morphology; abnormal fibular tarsal bone; abnormal fibulare morphology; abnormal os calcis
Parent terms: is a abnormal tarsal bone morphology

Genes whose perturbation gives this phenotype (8):
- Bmpr1b (bone morphogenetic protein receptor, type 1B): Bmpr1b<tm1Kml>/Bmpr1b<tm1Kml> PMID:10631182
- Fmn1 (formin 1): Fmn1<ld-Lsk>/Fmn1<ld-Lsk> PMID:17554679
- Hottip (Hoxa distal transcript antisense RNA): Hottip<tm1Vlcg>/Hottip<tm1Vlcg> PMID:25909911
- Hoxa11 (homeobox A11): Hoxa11<tm2.1(Hoxa13)Ssp>/Hoxa11<tm2.1(Hoxa13)Ssp> PMID:11688568; Hoxa11<tm2.1(Hoxa13)Ssp>/Hoxa11<+> PMID:11688568; Hoxa11<tm1Ssp>/Hoxa11<tm2.1(Hoxa13)Ssp> PMID:11688568
- Ids (iduronate 2-sulfatase): Ids<tm1Muen>/Y PMID:17876721
- Os (oligosyndactylism): Os/Os<+>
- Sox11 (SRY (sex determining region Y)-box 11): Sox11<tm1Weg>/Sox11<tm1Weg> PMID:15254231
- Tent5a (terminal nucleotidyltransferase 5A): Tent5a<m1Mhda>/Tent5a<m1Mhda> PMID:26803617
